Organism: Homo sapiens
Source: DisGeNET, all sources
Class: Congenital Abnormality

Score 0.1 to 0.3 (1):
ATN1

Score below 0.1, mostly text-mined (23):
APOB, LPL, APOA1, USF1, APOA5, APOC3, LDLR, ADIPOQ, ABCA1, APOA2, C3, CD59, CETP, LEP, LEPR, MPO, SERPINE1, PON1, TNF, TXNIP, C5AR2, LPAL2, ZBTB7C

Disease: Nuchal bleb, familial
UMLS: C0948242
